Organism: Homo sapiens
Source: Alliance of Genome Resources disease annotations
Evidence codes: IAGP association of genotype and phenotype

Associated genes (1):
- UNC119 (unc-119 lipid binding chaperone): implicated, IAGP

Disease: immunodeficiency 13
A T cell deficiency characterized by decreased CD4 T-lymphocyte counts that has material basis in heterozygous mutation in the UNC119 gene on chromosome 17q11.2.
Identifier: DOID:0111987
Synonyms: IMD13
Parent terms: is a autosomal dominant disease; is a T cell deficiency
